Organism: Homo sapiens
Source: Harmonizome dataset GO Cellular Component Annotations 2025
Set type: cellular component
Association: gene-cellular component associations from curated gene annotations
Measurement: association by literature curation

Genes (2):
- PHB1 (prohibitin 1)
- PHB2 (prohibitin 2)

Set: mitochondrial prohibitin complex
A complex composed of two proteins, prohibitin 1 and prohibitin 2 (PHB1/PHB-1 and PHB2/PHB-2) that is highly conserved amongst eukaryotes and associated with the inner mitochondrial membrane. The mitochondrial prohibitin complex is a macromolecular supercomplex composed of repeating heterodimeric subunits of PHB1 and PHB2. The mitochondrial prohibitin complex plays a role in a number of biological processes, including mitochondrial biogenesis and function, development, replicative senescence, and cell death. (Gene Ontology, GO_0035632)
Link: http://amigo.geneontology.org/amigo/term/GO:0035632
